Human rhinovirus A30 1C
Homo sapiens, Enrichr library Virus-Host PPI P-HIPSTer 2020

Set type: human proteins that interact, or are predicted to interact, with a virus or viral protein
Resource: http://phipster.org/

Genes (23):
- BRCA1 (BRCA1 DNA repair associated)
- CD55 (CD55 molecule (Cromer blood group))
- CFH (complement factor H)
- CFHR1 (complement factor H related 1)
- CFHR2 (complement factor H related 2)
- CFHR4 (complement factor H related 4)
- CFHR5 (complement factor H related 5)
- CSMD1 (CUB and Sushi multiple domains 1)
- CSMD2 (CUB and Sushi multiple domains 2)
- CSNK2A1 (casein kinase 2 alpha 1)
- EP300 (EP300 lysine acetyltransferase)
- FBLN7 (fibulin 7)
- FN1 (fibronectin 1)
- GRB2 (growth factor receptor bound protein 2)
- ICAM1 (intercellular adhesion molecule 1)
- NPM1 (nucleophosmin 1)
- SELP (selectin P)
- SRC (SRC proto-oncogene, non-receptor tyrosine kinase)
- SRPX (sushi repeat containing protein X-linked)
- STAT1 (signal transducer and activator of transcription 1)
- STAT3 (signal transducer and activator of transcription 3)
- SVEP1 (sushi, von Willebrand factor type A, EGF and pentraxin domain containing 1)
- VSTM2B (V-set and transmembrane domain containing 2B)
